Organism: Caenorhabditis elegans
Source: WormEnrichr library GO Biological Process 2018
Set type: genes annotated to a Gene Ontology biological process

Genes (15):
drag-1, daf-7, tig-2, daf-4, daf-1, sma-6, dbl-1, unc-129, sma-3, obr-3, daf-5, mab-31, kin-29, sma-9, sma-10

Gene list: transmembrane receptor protein serine/threonine kinase signaling pathway (GO:0007178)
